Organism: Homo sapiens
Source: miEAA, NPInter mature

microRNAs (70):
- hsa-miR-103a-2-5p
- hsa-miR-10a-3p
- hsa-miR-10b-3p
- hsa-miR-1236-3p
- hsa-miR-1255a
- hsa-miR-1255b-5p
- hsa-miR-1266-5p
- hsa-miR-1275
- hsa-miR-1291
- hsa-miR-1306-3p
- hsa-miR-135b-5p
- hsa-miR-138-2-3p
- hsa-miR-145-3p
- hsa-miR-149-3p
- hsa-miR-16-1-3p
- hsa-miR-181b-3p
- hsa-miR-18a-3p
- hsa-miR-18b-3p
- hsa-miR-1914-3p
- hsa-miR-199a-5p
- hsa-miR-199b-5p
- hsa-miR-2116-3p
- hsa-miR-2355-5p
- hsa-miR-29a-5p
- hsa-miR-29b-2-5p
- hsa-miR-3064-3p
- hsa-miR-30b-3p
- hsa-miR-3129-5p
- hsa-miR-3153
- hsa-miR-3179
- hsa-miR-3184-5p
- hsa-miR-3190-5p
- hsa-miR-3192-5p
- hsa-miR-3196
- hsa-miR-3202
- hsa-miR-324-3p
- hsa-miR-326
- hsa-miR-331-3p
- hsa-miR-338-3p
- hsa-miR-363-3p
- hsa-miR-376c-3p
- hsa-miR-423-3p
- hsa-miR-425-5p
- hsa-miR-4262
- hsa-miR-4264
- hsa-miR-4271
- hsa-miR-4287
- hsa-miR-4300
- hsa-miR-431-3p
- hsa-miR-4316
- hsa-miR-4735-3p
- hsa-miR-486-3p
- hsa-miR-493-3p
- hsa-miR-502-5p
- hsa-miR-512-3p
- hsa-miR-5195-3p
- hsa-miR-543
- hsa-miR-558
- hsa-miR-582-3p
- hsa-miR-608
- hsa-miR-625-3p
- hsa-miR-636
- hsa-miR-637
- hsa-miR-6504-3p
- hsa-miR-670-5p
- hsa-miR-744-3p
- hsa-miR-760
- hsa-miR-762
- hsa-miR-920
- hsa-miR-939-5p

microRNA set: ATXN2L
